Organism: Rattus norvegicus
Source: Rat Genome Database disease ontology annotations
Evidence codes: ISO sequence orthology

Genes annotated directly (1):
- Emilin1 (elastin microfibril interfacer 1): ISO from OMIM; ISO from ClinVar PMID:25741868

Disease: arterial tortuosity-bone fragility syndrome
A syndrome characterized by congenital severe tortuosity of the aorta and its side branches, including the carotid, pulmonary, and subclavian arteries, and prenatal and neonatal fractures that has material basis in homozygous or compound heterozygous mutation in the EMILIN1 gene on chromosome 2p23.
Identifier: DOID:0070845
Synonyms: ATBFS
Parent terms: is a autosomal recessive disease; is a bone disease; is a syndrome; is a connective tissue disease
